GO term: pexophagosome
Species: Arabidopsis thaliana
Database: Gene Ontology annotations
Description: A membrane-bounded intracellular vesicle involved in the degradation of peroxisome by macropexophagy.
Identifier: GO:1990457
Parent terms: is a phagocytic vesicle
Aspect: cellular component
Evidence codes: HDA high-throughput direct assay

Genes annotated directly (1):
- AT1G72100 (late embryogenesis abundant domain-containing protein / LEA domain-containing protein): located in, HDA PMID:25005920
